decreased systemic arterial blood pressure
Rattus norvegicus, Rat Genome Database, Mammalian Phenotype annotations

decreased tension of the blood within the systemic arteries

Identifier: MP:0002843
Synonyms: low blood pressure; reduced blood pressure
Parent terms: is a abnormal systemic arterial blood pressure
Child terms with annotated genes: decreased mean systemic arterial blood pressure (12); decreased systemic arterial diastolic blood pressure (7); decreased systemic arterial systolic blood pressure (8)

Genes whose perturbation gives this phenotype (4):
- Kcnj16 (potassium inwardly-rectifying channel, subfamily J, member 16): PMID:28931751
- Hmox1 (heme oxygenase 1): PMID:12215473
- Adamts16 (ADAM metallopeptidase with thrombospondin type 1 motif, 16): PMID:19423552
- Hvcn1 (hydrogen voltage-gated channel 1): PMID:24935944

Further genes annotated to more specific terms (13):
- Bmal1 (basic helix-loop-helix ARNT like 1)
- C3 (complement C3)
- Camk2n1 (calcium/calmodulin-dependent protein kinase II inhibitor 1)
- Cd247 (Cd247 molecule)
- Cd36 (CD36 molecule)
- Cfb (complement factor B)
- Clcn6 (Cl-/H+ antiporter 6)
- Gper1 (G protein-coupled estrogen receptor 1)
- Mc4r (melanocortin 4 receptor)
- Nox4 (NADPH oxidase 4)
- P2rx7 (purinergic receptor P2X 7)
- Rarres2 (retinoic acid receptor responder 2)
- Ren (renin)
